chr2 44896066 44897691
Rattus norvegicus, miEAA, miRBase Cluster precursor

microRNAs (2):
rno-mir-449a rno-mir-449c
